Smooth muscle
Homo sapiens, xCell

Signature 1 from ENCODE (13):
- COPB1 (coat protein complex I subunit beta 1)
- ASAP2 (ArfGAP with SH3 domain, ankyrin repeat and PH domain 2)
- HDLBP (high density lipoprotein binding protein)
- BAG2 (BAG cochaperone 2)
- COPA (coat protein complex I subunit alpha)
- PRKG1 (protein kinase cGMP-dependent 1)
- PFN2 (profilin 2)
- VTI1B (vesicle transport through interaction with t-SNAREs 1B)
- USO1 (USO1 vesicle transport factor)
- PRKAG1 (protein kinase AMP-activated non-catalytic subunit gamma 1)
- PREPL (prolyl endopeptidase like)
- FKTN (fukutin)
- HSPB6 (heat shock protein family B (small) member 6)

Signature 2 from ENCODE (26):
ACBD3 AMZ2 ANAPC13 ARL1 ASAP2 COPA COPB1 COPS2 DCTN1 DYNC1LI2 DYNLRB1 FKTN GDF5 HDLBP HOXA3 HSPB6 KLHL9 LGALS1 MBTPS1 MYOF PFN2 PRKAG1 PRKG1 TCF21 USO1
VTI1B

Signature 3 from ENCODE (56):
ACBD3 ADH1B ALCAM AMZ2 ANAPC13 ARCN1 ARL1 ASAP2 BAG2 COPA COPB1 COPS2 COPS7A CRYZL1 DCTN1 DCTN4 DYNC1LI2 DYNLRB1 EDA2R EID1 EIF4G2 ERLIN1 FAF2 FKTN GDF5
HDLBP HOXA3 HPD HSPB6 IFT46 INVS IPO5 ISLR KIF3B KLHL9 LGALS1 MBTPS1 MRPL40 MYOF NBR1 OCRL OGN PFN2 PKNOX2 PREPL PRKAG1 PRKG1 SCAMP1 SDF2 SKIC3
STAM2 TCF21 THAP10 UFSP2 USO1 VTI1B

Signature 1 from FANTOM (192):
ABI2, ACBD3, ADD1, ADH1B, ADH5, ALCAM, AMZ2, ANAPC13, ANKFY1, ANXA5, ARCN1, ARF4, ARHGAP6, ARL1, ASAP2, ASCC3, ASPN, ATXN2, BAD, BAG2, C6orf120, CACNA1C, CAPNS1, CCDC102B, CCDC90B,
CETN2, CIZ1, CLEC3B, COG7, COPA, COPB1, COPS2, COPS7A, CRYZL1, CSNK1G3, CSNK2A2, CTNNA1, CUEDC2, CUL7, DALRD3, DCTN1, DCTN4, DDA1, DDB1, DHX29, DKKL1, DNAJC13, DPT, DPY19L4, DYNC1LI2,
DYNLRB1, EDA2R, EID1, EIF4G2, ELN, EMILIN1, ENTREP3, EPN2, ERC1, ERGIC3, ERLIN1, EXOC1, EXOC7, FBXL12, FBXO21, FGF7, FKTN, FSHB, FTO, GANAB, GDF10, GDF5, GLT8D1, GOLGA3, GORASP2,
GRSF1, GTF2H5, HDLBP, HLCS, HOXA3, HPD, HSP90AB1, HSPB6, HSPB7, IFT46, IGF2BP3, INVS, IPO5, ISLR, KDELR1, KDELR2, KIF3B, KLHL9, KRT19, KTN1, LGALS1, LMOD1, LTC4S, MAP3K7, MBTPS1,
MBTPS2, MEA1, METTL5, MLH3, MRPL17, MRPL40, MYL6B, MYOF, MYOZ2, NBR1, NETO2, NFATC4, NGRN, OCRL, OGN, PCDHGC3, PEX12, PFN2, PHKG1, PKNOX2, PPP2R1A, PREPL, PRKAG1, PRKG1, PRRC1,
PSMB7, PTPN11, RARS1, RBMS1, RER1, RFX2, RING1, S100A10, S100A6, SCAMP1, SCFD1, SCRG1, SDF2, SEPTIN2, SGCD, SIX5, SKIC3, SLC35E1, SMAD5, SNTB2, SNUPN, SNX13, SPAG16, SPAG7, SPATA7,
SPATS2, SPEG, SPIN1, SRPRB, SSR1, STAM2, SVEP1, TBC1D17, TBL2, TCF21, TEX261, TFG, THAP10, TM2D1, TMED9, TMEM165, TMEM184B, TMEM59L, TNPO2, TOMM20, TRIM32, TSEN34, TSLIG2, TSLIG3A, TUBG2,
TXNL1, UFSP2, USO1, VAMP3, VCL, VIM, VTI1B, WASHC3, WDFY3, YAP1, YIPF2, ZFTA, ZMPSTE24, ZMYM4, ZNF358, ZNF426, ZNF471

Signature 2 from FANTOM (26):
FKTN, LGALS1, HOXA3, HDLBP, USO1, ANAPC13, COPS2, PFN2, DCTN1, DYNLRB1, PRKG1, AMZ2, HSPB6, COPB1, ARL1, TCF21, DYNC1LI2, PRKAG1, KLHL9, ACBD3, COPA, GDF5, MYOF, MBTPS1, ASAP2,
VTI1B

Signature 3 from FANTOM (66):
- ABI2 (abl interactor 2)
- ACBD3 (acyl-CoA binding domain containing 3)
- ADD1 (adducin 1)
- ALCAM (activated leukocyte cell adhesion molecule)
- AMZ2 (archaelysin family metallopeptidase 2)
- ARF4 (ARF GTPase 4)
- ASPN (asporin)
- ATXN2 (ataxin 2)
- BAG2 (BAG cochaperone 2)
- CCDC102B (coiled-coil domain containing 102B)
- CCDC90B (coiled-coil domain containing 90B)
- CIZ1 (CDKN1A interacting zinc finger protein 1)
- CLEC3B (C-type lectin domain family 3 member B)
- COPA (coat protein complex I subunit alpha)
- COPS2 (COP9 signalosome subunit 2)
- CUL7 (cullin 7)
- DCTN1 (dynactin subunit 1)
- DPT (dermatopontin)
- DYNLRB1 (dynein light chain roadblock-type 1)
- EDA2R (ectodysplasin A2 receptor)
- EID1 (EP300 interacting inhibitor of differentiation 1)
- EMILIN1 (elastin microfibril interfacer 1)
- EXOC7 (exocyst complex component 7)
- FGF7 (fibroblast growth factor 7)
- FKTN (fukutin)
- FTO (FTO alpha-ketoglutarate dependent dioxygenase)
- GDF10 (growth differentiation factor 10)
- GDF5 (growth differentiation factor 5)
- HDLBP (high density lipoprotein binding protein)
- HOXA3 (homeobox A3)
- HPD (4-hydroxyphenylpyruvate dioxygenase)
- HSPB6 (heat shock protein family B (small) member 6)
- HSPB7 (heat shock protein family B (small) member 7)
- ISLR (immunoglobulin superfamily containing leucine rich repeat)
- KDELR1 (KDEL endoplasmic reticulum protein retention receptor 1)
- KLHL9 (kelch like family member 9)
- LGALS1 (galectin 1)
- MYL6B (myosin light chain 6B)
- NBR1 (NBR1 autophagy cargo receptor)
- NFATC4 (nuclear factor of activated T cells 4)
- OCRL (OCRL inositol polyphosphate-5-phosphatase)
- OGN (osteoglycin)
- PCDHGC3 (protocadherin gamma subfamily C, 3)
- PEX12 (peroxisomal biogenesis factor 12)
- PFN2 (profilin 2)
- PRKG1 (protein kinase cGMP-dependent 1)
- S100A10 (S100 calcium binding protein A10)
- S100A6 (S100 calcium binding protein A6)
- SCAMP1 (secretory carrier membrane protein 1)
- SKIC3 (SKI3 subunit of superkiller complex)
- SMAD5 (SMAD family member 5)
- SPAG16 (sperm associated antigen 16)
- SPATA7 (spermatogenesis associated 7)
- SPIN1 (spindlin 1)
- SSR1 (signal sequence receptor subunit 1)
- SVEP1 (sushi, von Willebrand factor type A, EGF and pentraxin domain containing 1)
- TCF21 (transcription factor 21)
- THAP10 (THAP domain containing 10)
- TMED9 (transmembrane p24 trafficking protein 9)
- TMEM59L (transmembrane protein 59 like)
- TSLIG3A (tRNA splicing ligase complex subunit 3A)
- TXNL1 (thioredoxin like 1)
- ZFTA (zinc finger translocation associated)
- ZMYM4 (zinc finger MYM-type containing 4)
- ZNF358 (zinc finger protein 358)
- ZNF471 (zinc finger protein 471)

Signature 1 from HPCA (8):
CDK4 CISD1 DDX47 LGALS1 PLS3 SOD1 TMED7 UFC1

Signature 2 from HPCA (14):
- TMED9 (transmembrane p24 trafficking protein 9)
- ADAMTS12 (ADAM metallopeptidase with thrombospondin type 1 motif 12)
- S1PR2 (sphingosine-1-phosphate receptor 2)
- RPL10 (ribosomal protein L10)
- PLS3 (plastin 3)
- DDX47 (DEAD-box helicase 47)
- MCTS1 (MCTS1 re-initiation and release factor)
- GTF2H5 (general transcription factor IIH subunit 5)
- CCNG1 (cyclin G1)
- POMP (proteasome maturation protein)
- RNF7 (ring finger protein 7)
- CETN2 (centrin 2)
- RPS19 (ribosomal protein S19)
- NDUFS4 (NADH:ubiquinone oxidoreductase subunit S4)

Signature 3 from HPCA (144):
ACTG1, ADAMTS12, ADH5, AHSA1, ALDOA, ANXA1, ANXA5, ATP5MC1, ATP5MJ, ATP5PF, ATP6V0E1, ATP6V1D, ATXN10, BAG3, BUB3, BYSL, CALR, CANX, CAPN2, CCL8, CCNG1, CDIPT, CDK4, CDK7, CETN2,
CISD1, CNIH4, CNN2, COPA, COPB1, COPB2, COX8A, CUEDC2, CUTA, DDX47, DYNLRB1, ECT2, EDA2R, EEF1D, EIF3I, EIF6, EMILIN1, ERCC1, ERGIC3, FAM174C, FBXO22, FHIP2B, FKTN, GMPR2, GOLGA3,
GTF2H5, HADHA, HDLBP, HIC1, HSP90B1, HSPA8, ISCU, KIF3B, LAMP1, LAPTM4A, LGALS1, LMOD1, LRRC15, MANF, MBTPS1, MCTS1, MIF, MINPP1, MMADHC, MORF4L2, MPZL1, MRPL15, MRPS11, MRPS33, MTMR2,
MYCT1, MYG1, MYL6, NCKAP1, NDUFA8, NDUFB4, NDUFS4, NDUFS5, NFATC4, NOP10, P4HB, PCDHGB5, PEX2, PGRMC1, PLS3, POFUT2, POLR2F, POMP, PRRC1, PSMB1, PSMB4, PSMB5, PSMC5, PSMD10, PSMD14,
PTGIR, PTP4A2, PTPN11, PTTG1IP, RARS1, RHOC, RIN2, RNF7, RPL10, RPL35A, RPL4, RPN2, RPS19, RWDD2B, S1PR2, SEC61B, SEC61G, SEM1, SENP5, SEPTIN2, SOD1, SPATS2, SRPRB, SSBP1, ST13,
STX12, TBC1D17, TIMM17A, TM2D1, TMED1, TMED7, TMED9, TMEM59, TMEM87A, TPI1, TPM3, TRAPPC4, TSLIG3A, UFC1, UFD1, UQCRQ, VCP, ZNF771, ZNHIT1
